Organism: Homo sapiens
Source: Harmonizome dataset WikiPathways Pathways 2024
Set type: pathway
Association: protein-pathway associations from curated pathways
Measurement: association by literature curation

Genes (13):
- MAPK3 (mitogen-activated protein kinase 3)
- MAP2K1 (mitogen-activated protein kinase kinase 1)
- ITGAV (integrin subunit alpha V)
- NFKB1 (nuclear factor kappa B subunit 1)
- ITGB3 (integrin subunit beta 3)
- CHUK (component of inhibitor of nuclear factor kappa B kinase complex)
- IKBKB (inhibitor of nuclear factor kappa B kinase subunit beta)
- MAPK1 (mitogen-activated protein kinase 1)
- PLAU (plasminogen activator, urokinase)
- MAP3K14 (mitogen-activated protein kinase kinase kinase 14)
- MMP9 (matrix metallopeptidase 9)
- RELA (RELA proto-oncogene, NF-kB subunit)
- SPP1 (secreted phosphoprotein 1)

Set: Osteopontin signaling
Link: https://www.wikipathways.org/pathways/WP1434.html
